# Congenital Thrombotic Disease, due to Protein C Deficiency

Organism: Homo sapiens
Source: Rat Genome Database disease ontology annotations
Evidence codes: EXP inferred from experiment; IAGP association of genotype and phenotype

Genes annotated directly (4):
- CLCN2 (chloride voltage-gated channel 2): IAGP from ClinVar PMID:19191339
- GGCX (gamma-glutamyl carboxylase): IAGP from ClinVar PMID:25741868
- PROC (protein C, inactivator of coagulation factors Va and VIIIa): EXP from CTD PMID:25748729; IAGP from ClinVar; IAGP from ClinVar PMID:11019966; 6 more
- VWF (von Willebrand factor): IAGP from ClinVar PMID:16985174

Further genes annotated to more specific terms (1):
PC

Identifier: DOID:9006363
Synonyms: HEREDITARY THROMBOPHILIA DUE TO CONGENITAL PROTEIN C DEFICIENCY; hereditary thrombophilia, due to pc deficiency
Parent terms: is a protein C deficiency
Child terms with annotated genes: autosomal recessive thrombophilia due to protein C deficiency (2); autosomal dominant thrombophilia due to protein C deficiency (2)
